nek2
Homo sapiens, Harmonizome dataset GeneRIF Biological Term Annotations

NIMA-related kinase 2. This gene encodes a serine/threonine-protein kinase that is involved in mitotic regulation. This protein is localized to the centrosome, and undetectable during G1 phase, but accumulates progressively throughout the S phase, reaching maximal levels in late G2 phase. Alternatively spliced transcript variants encoding different isoforms with distinct C-termini have been noted for this gene. [provided by RefSeq, Feb 2011] (NCBI Entrez Gene Database, 4751)

Set type: biological term
Association: gene-biological term associations from literature-supported statements describing functions of genes
Measurement: association by literature curation

Genes (16):
TERF1, IGF2BP3, PLK1, CIP2A, HOXB7, CDK4, CCND1, CTNNB1, PLK4, BUB1B, NDC80, PBK, TP53, HRAS, CNTROB, NEK2
